# Pitt-Hopkins syndrome

Organism: Rattus norvegicus
Source: Alliance of Genome Resources disease annotations
Evidence codes: IEA electronic annotation

A syndrome characterized by intellectual disability and developmental delay, breathing problems, recurrent seizures, and distinctive facial features and that has material basis in heterozygous de novo mutations in the TCF4 gene in chromosome 18q21.

Associated genes (3):
- Tcf12 (transcription factor 12): implicated via orthology, IEA based on da (Dme)
- Tcf3 (transcription factor 3): implicated via orthology, IEA based on da (Dme)
- Tcf4 (transcription factor 4): implicated via orthology, IEA based on TCF4 (Hsa), Tcf4 (Mmu), da (Dme), tcf4 (Dre)

Further genes annotated to more specific terms (2):
Cntnap2, Nrxn1

Identifier: DOID:0060488
Synonyms: PTHS; severe epileptic encephalopathy, with autonomic dysfunction; syndromal mental retardation, with intermittent hyperventilation
Parent terms: is a autosomal dominant disease; is a intellectual disability; is a epilepsy; is a syndrome; is a Hyperventilation
Child terms with annotated genes: cortical dysplasia-focal epilepsy syndrome (1); Pitt-Hopkins-like syndrome 2 (1)
